Organism: Homo sapiens
Source: Harmonizome dataset Pathway Commons Protein-Protein Interactions
Set type: interacting protein
Association: protein-protein associations from low-throughput or high-throughput protein-protein interaction data
Measurement: association by data aggregation

Genes (10):
IFT20, IRF3, RIBC2, SET, SLC41A1, SLC41A2, STING1, TBK1, UBC, VKORC1

Gene list: TREX1
three prime repair exonuclease 1. This gene encodes a nuclear protein with 3' exonuclease activity. The encoded protein may play a role in DNA repair and serve as a proofreading function for DNA polymerase. Mutations in this gene result in Aicardi-Goutieres syndrome, chilblain lupus, Cree encephalitis, and other diseases of the immune system. Alternative splicing results in multiple transcript variants. [provided by RefSeq, Sep 2012] (NCBI Entrez Gene Database, 11277)
Link: http://www.ncbi.nlm.nih.gov/gene/11277
